Gene class: Mucolipidosis
Species: Homo sapiens
Database: Human Protein Atlas

Genes (3):
- GNPTAB (N-acetylglucosamine-1-phosphate transferase subunits alpha and beta)
- GNPTG (N-acetylglucosamine-1-phosphate transferase subunit gamma)
- MCOLN1 (mucolipin TRP cation channel 1)
